Organism: Caenorhabditis elegans
Source: WormEnrichr library GO Cellular Component 2018
Set type: genes annotated to a Gene Ontology cellular component

Genes (110):
znf-622 rpl-34 rpl-13 rpl-23A.2 rps-21 rps-28 rpl-21 rpl-5 rpl-15 hsp-70 rpl-12 snu-13 eif-2A rps-15A ced-3 rpl-35 mrpl-1 gcn-1 C11D2.7 Y48A6B.3 gcn-2 rpl-37.1 C10G11.8 eif-2D cct-1
rps-19 rps-4 rpl-10a rack-1 iglr-2 rps-23 rps-8 rps-10 rps-29 rps-14 rpl-19 cct-4 rpl-7A rps-7 rpt-4 adr-1 rpt-3 rpl-18A rpl-23A.1 rpl-27A rpl-36 cct-6 cct-7 rps-9 rps-11
rpl-14 rpl-37.2 rpl-17 rpl-31 rpl-3 rpl-22 mrps-18.C rpl-26 rplp-0 rps-3 rpl-11.2 rpl-10L rpl-29 ced-4 rpl-13A rpl-7 rpl-6 daf-31 cct-2 rpt-5 rplp-1 rps-26 rps-5 gldi-11 Y38E10A.8
rps-20 rpl-38 mrps-5 F56F11.4 rpl-8 cct-5 cct-8 rpl-36A rps-16 rpl-11.1 rpl-32 rpl-39 rpl-18 rpt-1 rps-2 rpl-4 rps-13 rps-12 zyg-1 rpl-30 rpl-27 rpt-6 rps-15 cct-3 rpl-35A
rpl-24 rsl-24D1 rpsa-1 rpl-9 rpl-28 rpt-2 Y17G9B.4 abcf-3 rps-27 rpl-23

Gene list: cytosolic part (GO:0044445)
